Organism: Homo sapiens
Source: Alliance of Genome Resources disease annotations
Evidence codes: IAGP association of genotype and phenotype

Associated genes (1):
- COX20 (cytochrome c oxidase assembly factor COX20): implicated, IAGP

Disease: mitochondrial complex IV deficiency nuclear type 11
A COX deficiency, benign infantile mitochondrial myopathy that has material basis in homozygous mutation in the COX20 gene on chromosome 1q44.
Identifier: DOID:0070497
Synonyms: COX20-RELATED CONDITION; MC4DN11
Parent terms: is a autosomal recessive disease; is a COX deficiency, benign infantile mitochondrial myopathy
